Conus textile: curated Gene Ontology annotations
Source: UniProt-GOA
Evidence codes: EXP inferred from experiment; IDA direct assay; ISS sequence or structural similarity

venom-mediated perturbation of biological process (biological process, GO:0035738)
- P0DM27 (Conorfamide-Tx2): involved in, IDA PMID:37591889; involved in, IDA PMID:30243794

toxin activity (molecular function, GO:0090729)
- P0DM27: enables, IDA (has input UniProtKB:Q96LB2; part of venom-mediated perturbation of biological process) PMID:30243794; enables, IDA (has input UniProtKB:Q96LB2; part of venom-mediated perturbation of biological process) PMID:37591889

extracellular region (cellular component, GO:0005576)
- P0DPL0 (Conotoxin SI.6): located in, EXP PMID:22709442
- Q9BPA9 (TxMEKL-P2): located in, EXP PMID:19380747
- P0DPL4 (Conotoxin tx5f): located in, EXP PMID:22709442
- P0DL71 (Conorfamide Tx1.3): located in, EXP PMID:28396446
- Q9U655 (Delta-conotoxin TxVIA): located in, EXP PMID:19380747; located in, EXP PMID:1761058; located in, EXP PMID:2706261
- P86264 (Conotoxin tx5d): located in, EXP PMID:19380747
- P0DPK9 (Conotoxin SI.14): located in, EXP PMID:22709442
- Q9BPH1 (Conotoxin TxXIIIA): located in, EXP PMID:19457344; located in, EXP PMID:19380747; located in, EXP PMID:22709442
- Q3YEE9 (Conotoxin TeAr151): located in, EXP PMID:19380747
- A0A0B5A7N8 (Con-Ins Tx1): located in, ISS
- Q3YEH2 (Conotoxin TeAr193): located in, EXP PMID:22709442
- Q9U700 (Conotoxin Tx5.1): located in, EXP PMID:22709442
- P86260 (Conotoxin tx3d): located in, EXP PMID:19380747
- P81755 (Epsilon-conotoxin TxVA): located in, EXP PMID:10521453
- P0C1N8 (Conotoxin tx3b): located in, EXP PMID:15924437
- Q9GU58 (Conotoxin tx9a): located in, EXP PMID:19380747
- Q9XZK9 (Omega-conotoxin-like TxO2): located in, EXP PMID:22709442
- P0C1N6 (Conotoxin tx3h): located in, EXP PMID:19380747
- Q9XZK8 (Omega-conotoxin-like TxO1): located in, EXP PMID:22709442
- P86261 (Alpha-conotoxin Tx1C): located in, EXP PMID:19380747
- P86258 (Conotoxin tx5b): located in, EXP PMID:19380747
- Q9BPI0 (TxMLKM-021): located in, EXP PMID:19380747
- P0DPK7 (Conotoxin tx5e): located in, EXP PMID:23031820
- Q3YEE8 (Conotoxin TeAr154): located in, EXP PMID:19380747
- P86262 (Conotoxin tx3e): located in, EXP PMID:19380747
- S4UKA9 (Conotoxin Tx11.3): located in, EXP PMID:22709442
- Q9XZL1 (Omega-conotoxin-like TxO4): located in, EXP PMID:22709442
- P0DPL9 (Alpha-conotoxin-like Tx1.2): located in, EXP PMID:22709442
- Q9BPG7 (Conotoxin Tx-D0111): located in, EXP PMID:22709442
- P0DPL2 (Conotoxin tx3i): located in, EXP PMID:22709442
- Q3YEH7 (Conotoxin 3): located in, EXP PMID:19380747
- P24159 (Delta-conotoxin TxVIB): located in, EXP PMID:1761058
- P86259 (Conotoxin tx5c): located in, EXP PMID:19380747
- P0DPL8 (Conotoxin TxIC): located in, EXP PMID:22709442
- P0DPK8 (Conotoxin SI.13): located in, EXP PMID:22709442
- P0DPM4 (Conotoxin Tx6.6): located in, EXP PMID:22709442
- P0DPL5 (Conotoxin tx5g): located in, EXP PMID:22709442
- P56714 (Omega-conotoxin TxVII): located in, EXP PMID:8679638
- Q9NDA7 (Contryphan-Tx): located in, EXP PMID:11137539
- P0DPL6 (Conotoxin tx5h): located in, EXP PMID:22709442
- P18513 (Conotoxin King-Kong 2): located in, EXP PMID:22709442
- P0DPL3 (Conotoxin tx3j): located in, EXP PMID:22709442
- Q9BPG6 (Epsilon-conotoxin TxVA): located in, EXP PMID:10318957
- P0DPM3 (Conotoxin Tx6.5): located in, EXP PMID:22709442; located in, EXP PMID:38508311
- P24160 (Gamma-conotoxin-like TxVIIA): located in, EXP PMID:1761058
- P86256 (Chi-conotoxin-like 1): located in, EXP PMID:22709442; located in, EXP PMID:19380747
- P0DM21 (Alpha-conotoxin TxIA): located in, EXP PMID:17660751
- P86255 (Conopressin-Tx): located in, EXP PMID:19380747; located in, EXP PMID:23031820; located in, EXP PMID:22709442
- P0DM27: is active in, IDA PMID:30243794
- P58846 (Conotoxin tx3c): located in, EXP PMID:15924437; located in, EXP PMID:19380747
- Q9XZL3 (Omega-conotoxin-like TxO6): located in, EXP PMID:22709442
- P86257 (Chi-conotoxin-like 2): located in, EXP PMID:19380747; located in, EXP PMID:22709442
- P0DPL7 (Conotoxin tx5e): located in, EXP PMID:22709442
- Q9BH73 (Conotoxin elongated-tx3a-a): located in, EXP PMID:36235146; located in, EXP PMID:15924437
- P18511 (Delta-conotoxin TxVIA): located in, EXP PMID:1761058; located in, EXP PMID:2706261; located in, EXP PMID:19380747
- Q9BPJ7 (TxMMSK-03): located in, EXP PMID:19380747
